Organism: Saccharomyces cerevisiae S288C
Source: Gene Ontology annotations
Aspect: molecular function
Evidence codes: IBA biological aspect of ancestor; IDA direct assay; IEA electronic annotation; RCA reviewed computational analysis

Genes annotated directly (1):
- TPI1: enables, IDA PMID:236471; IEA; IBA; RCA (part of bifid shunt; occurs in cytosol; has input glycerone phosphate(2-); has output D-glyceraldehyde 3-phosphate(2-)); 1 more

GO term: triose-phosphate isomerase activity
Catalysis of the reaction: D-glyceraldehyde 3-phosphate = dihydroxyacetone phosphate.
Identifier: GO:0004807
Parent terms: is a intramolecular oxidoreductase activity, interconverting aldoses and ketoses
